Autosomal recessive dopa-responsive dystonia
Homo sapiens, Orphanet rare diseases and associated genes

A very rare neurometabolic disorder characterized by a spectrum of symptoms ranging from those seen in dopa-responsive dystonia (DRD) to progressive infantile encephalopathy.

Identifier: ORPHA:101150
Parent terms: is a Disorder of tyrosine metabolism; is a Dopa-responsive dystonia; is a Rare syndromic intellectual disability without multiple congenital anomalies/dysmorphic syndrome

Associated genes (2):
- TH (tyrosine hydroxylase): disease-causing germline mutation(s)
- TSPOAP1 (TSPO associated protein 1): disease-causing germline mutation(s) (loss of function), PMID:33539324
